# RP11-384P7.7

Organism: Homo sapiens
Source: miEAA, NPInter mature

microRNAs (1):
- hsa-miR-106a-3p
